Set: uremia
Species: Mus musculus (genes given as human orthologs)
Database: Harmonizome dataset MPO Gene-Phenotype Associations
Link: http://www.informatics.jax.org/searches/Phat.cgi?id=MP:0009644
Set type: phenotype
Association: gene-phenotype associations from phenotyping studies of knockout mice
Measurement: association by various assays depending on phenotype

Genes (138):
- ABCC6 (ATP binding cassette subfamily C member 6)
- ACE (angiotensin I converting enzyme)
- ADORA1 (adenosine A1 receptor)
- AGT (angiotensinogen)
- AGTR1 (angiotensin II receptor type 1)
- ANK1 (ankyrin 1)
- APRT (adenine phosphoribosyltransferase)
- AQP11 (aquaporin 11)
- AQP2 (aquaporin 2)
- AR (androgen receptor)
- ARHGDIA (Rho GDP dissociation inhibitor alpha)
- ARID5B (AT-rich interaction domain 5B)
- ATP6V0A4 (ATPase H+ transporting V0 subunit a4)
- BBS4 (Bardet-Biedl syndrome 4)
- BCL2 (BCL2 apoptosis regulator)
- BCL2L11 (BCL2 like 11)
- BCR (BCR activator of RhoGEF and GTPase)
- BDKRB2 (bradykinin receptor B2)
- BICC1 (BicC family RNA binding protein 1)
- BMAL1 (basic helix-loop-helix ARNT like 1)
- C1GALT1 (core 1 synthase, glycoprotein-N-acetylgalactosamine 3-beta-galactosyltransferase 1)
- CAV1 (caveolin 1)
- CBX6 (chromobox 6)
- CCNI (cyclin I)
- CCR1 (C-C motif chemokine receptor 1)
- CD1D (CD1d molecule)
- CD2AP (CD2 associated protein)
- CLDN7 (claudin 7)
- COL18A1 (collagen type XVIII alpha 1 chain)
- COL4A3 (collagen type IV alpha 3 chain)
- COL4A4 (collagen type IV alpha 4 chain)
- COL4A5 (collagen type IV alpha 5 chain)
- COX19 (cytochrome c oxidase assembly factor COX19)
- CR1L (complement C3b/C4b receptor 1 like)
- CRH (corticotropin releasing hormone)
- CTH (cystathionine gamma-lyase)
- CYS1 (cystin 1)
- DCTN1 (dynactin subunit 1)
- DIXDC1 (DIX domain containing 1)
- DLG5 (discs large MAGUK scaffold protein 5)
- DNASE1L2 (deoxyribonuclease 1 like 2)
- DUSP1 (dual specificity phosphatase 1)
- EDN2 (endothelin 2)
- EGFR (epidermal growth factor receptor)
- ELMOD1 (ELMO domain containing 1)
- EYA1 (EYA transcriptional coactivator and phosphatase 1)
- FAH (fumarylacetoacetate hydrolase)
- FAS (Fas cell surface death receptor)
- FGF23 (fibroblast growth factor 23)
- GCNT2 (glucosaminyl (N-acetyl) transferase 2 (I blood group))
- GFUS (GDP-L-fucose synthase)
- GLIS2 (GLIS family zinc finger 2)
- GNE (glucosamine (UDP-N-acetyl)-2-epimerase/N-acetylmannosamine kinase)
- GPR22 (G protein-coupled receptor 22)
- HADHA (hydroxyacyl-CoA dehydrogenase trifunctional multienzyme complex subunit alpha)
- HMOX1 (heme oxygenase 1)
- HNRNPD (heterogeneous nuclear ribonucleoprotein D)
- HP1BP3 (heterochromatin protein 1 binding protein 3)
- HSPA4L (heat shock protein family A (Hsp70) member 4 like)
- HTR3A (5-hydroxytryptamine receptor 3A)
- HTR4 (5-hydroxytryptamine receptor 4)
- IKZF3 (IKAROS family zinc finger 3)
- INVS (inversin)
- ITGA1 (integrin subunit alpha 1)
- KISS1R (KISS1 receptor)
- LAMA5 (laminin subunit alpha 5)
- LARGE1 (LARGE xylosyl- and glucuronyltransferase 1)
- LAT (linker for activation of T cells)
- LEP (leptin)
- LGMN (legumain)
- LGR4 (leucine rich repeat containing G protein-coupled receptor 4)
- LIN7C (lin-7 cell polarity scaffold C)
- LMNB2 (lamin B2)
- MACROD2 (mono-ADP ribosylhydrolase 2)
- MAFB (MAF bZIP transcription factor B)
- MAPKBP1 (mitogen-activated protein kinase binding protein 1)
- MECOM (MDS1 and EVI1 complex locus)
- MPV17 (mitochondrial inner membrane protein MPV17)
- MYO1E (myosin IE)
- MYO7A (myosin VIIA)
- NEK1 (NIMA related kinase 1)
- NEK8 (NIMA related kinase 8)
- NOS2 (nitric oxide synthase 2)
- NOS3 (nitric oxide synthase 3)
- NPHP3 (nephrocystin 3)
- NPHS2 (NPHS2 stomatin family member, podocin)
- PCK1 (phosphoenolpyruvate carboxykinase 1)
- PCMT1 (protein-L-isoaspartate (D-aspartate) O-methyltransferase)
- PIK3C2A (phosphatidylinositol-4-phosphate 3-kinase catalytic subunit type 2 alpha)
- PILRA (paired immunoglobin like type 2 receptor alpha)
- PKD1 (polycystin 1, transient receptor potential channel interacting)
- PKD2 (polycystin 2, transient receptor potential cation channel)
- POU3F3 (POU class 3 homeobox 3)
- PPP3CA (protein phosphatase 3 catalytic subunit alpha)
- PRMT1 (protein arginine methyltransferase 1)
- PTGIS (prostaglandin I2 synthase)
- PTGS2 (prostaglandin-endoperoxide synthase 2)
- REN (renin)
- RETREG3 (reticulophagy regulator family member 3)
- RRM2B (ribonucleotide reductase regulatory TP53 inducible subunit M2B)
- SCARF1 (scavenger receptor class F member 1)
- SDC4 (syndecan 4)
- SERPINE1 (serpin family E member 1)
- SGPL1 (sphingosine-1-phosphate lyase 1)
- SLC12A1 (solute carrier family 12 member 1)
- SLC14A1 (solute carrier family 14 member 1 (Kidd blood group))
- SLC25A4 (solute carrier family 25 member 4)
- SLC26A3 (solute carrier family 26 member 3)
- SLC2A9 (solute carrier family 2 member 9)
- SLC38A10 (solute carrier family 38 member 10)
- SLC3A1 (solute carrier family 3 member 1)
- SLC47A1 (solute carrier family 47 member 1)
- SLC4A1 (solute carrier family 4 member 1 (Diego blood group))
- SLC4A4 (solute carrier family 4 member 4)
- SMAD3 (SMAD family member 3)
- SOD2 (superoxide dismutase 2)
- SPP1 (secreted phosphoprotein 1)
- SPTB (spectrin beta, erythrocytic)
- TFAP2B (transcription factor AP-2 beta)
- TGFB1 (transforming growth factor beta 1)
- TIPARP (TCDD inducible poly(ADP-ribose) polymerase)
- TNS2 (tensin 2)
- TXNIP (thioredoxin interacting protein)
- UMOD (uromodulin)
- UNC93B1 (unc-93B1 regulator of TLR signaling)
- UOX (urate oxidase (pseudogene))
- UPK2 (uroplakin 2)
- UPK3A (uroplakin 3A)
- VANGL2 (VANGL planar cell polarity protein 2)
- VEGFA (vascular endothelial growth factor A)
- VIM (vimentin)
- WWOX (WW domain containing oxidoreductase)
- WWTR1 (WW domain containing transcription regulator 1)
- XBP1 (X-box binding protein 1)
- XDH (xanthine dehydrogenase)
- XYLT2 (xylosyltransferase 2)
- ZBTB20 (zinc finger and BTB domain containing 20)
- ZDHHC13 (zDHHC palmitoyltransferase 13)
